Organism: Arabidopsis thaliana
Source: Gene Ontology annotations
Aspect: molecular function
Evidence codes: EXP inferred from experiment; IBA biological aspect of ancestor; IEA electronic annotation; IGI genetic interaction; IMP mutant phenotype; ISS sequence or structural similarity

Genes annotated directly (5):
- AT4G22755: enables, IEA; ISS; IBA
- SMO1-1: enables, IMP PMID:14653780; IEA; IBA; ISS PMID:14653780
- SMO1-2: enables, IMP PMID:14653780; IEA; ISS; IBA; 1 more
- SMO2-1 (sterol 4-alpha-methyl-oxidase 2-1): enables, EXP PMID:11707264; IGI with SMO2-2 PMID:27006488; IEA; IBA
- SMO2-2 (sterol 4-alpha-methyl-oxidase 2-2): enables, EXP PMID:11707264; IGI with SGD:S000003292 PMID:14653780; IEA; IBA

GO term: C-4 methylsterol oxidase activity
Catalysis of the reaction: 4,4-dimethyl-5alpha-cholest-7-en-3beta-ol + 6 Fe(II)-[cytochrome b5] + 5 H+ + 3 O2 = 4alpha-carboxy-4beta-methyl-5alpha-cholest-7-ene-3beta-ol + 6 Fe(III)-[cytochrome b5] + 4 H2O.
Identifier: GO:0000254
Synonyms: 4-methylsterol oxidase activity
Parent terms: is a oxidoreductase activity, acting on paired donors, with incorporation or reduction of molecular oxygen, another compound as one donor, and incorporation of one atom of oxygen
